# inositol trisphosphate biosynthetic process

Organism: Homo sapiens
Source: Gene Ontology annotations
Aspect: biological process
Evidence codes: IDA direct assay

The chemical reactions and pathways resulting in the formation of inositol trisphosphate, 1,2,3,4,5,6-cyclohexanehexol, with three phosphate groups attached.

Genes annotated directly (1):
- SCP2 (sterol carrier protein 2): involved in, IDA PMID:12641450

Identifier: GO:0032959
Synonyms: inositol trisphosphate anabolism; inositol trisphosphate biosynthesis; inositol trisphosphate formation; inositol trisphosphate synthesis; IP3 biosynthesis; IP3 biosynthetic process
Parent terms: is a inositol trisphosphate metabolic process; is a inositol phosphate biosynthetic process
